Organism: Homo sapiens
Source: Enrichr library PFOCR Pathways 2023
Set type: genes read from a pathway figure of a published paper
Resource: https://pfocr.wikipathways.org/

Genes (19):
CCL1, CCL3, CCL3L3, CD2, CSF1, CSF2, CSF3, CXCL1, CXCL10, CXCL2, CXCL3, IL10, IL1B, IL5, IL6, IL7, TH, TNF, TREM1

Gene list: PMC4380423 F5
Study: PMC4380423
